Organism: Homo sapiens
Source: miEAA, miRPathDB GO Biological process mature

microRNAs (10):
- hsa-miR-200c-3p
- hsa-miR-451a
- hsa-miR-9-5p
- hsa-miR-200a-3p
- hsa-miR-125a-5p
- hsa-miR-29b-3p
- hsa-miR-21-5p
- hsa-miR-1181
- hsa-miR-150-3p
- hsa-miR-223-3p

microRNA set: T cell activation involved in immune response
